Organism: Rattus norvegicus
Source: DrugCentral

Targets (4):
- Abcb11 (ATP binding cassette subfamily B member 11): pIC50 4.97; transporter
- Akr1b1 (aldo-keto reductase family 1 member B1): pIC50 5.691; enzyme
- Maoa (monoamine oxidase A): pKi 5.32; enzyme
- Maob (monoamine oxidase B): pKi 4.96; enzyme

Compound: troglitazone
